Organism: Danio rerio
Source: Alliance of Genome Resources disease annotations
Evidence codes: IEA electronic annotation

Associated genes (1):
- mplkip (M-phase specific PLK1 interacting protein): implicated via orthology, IEA based on MPLKIP (Hsa)

Disease: nonphotosensitive trichothiodystrophy 4
A nonphotosensitive trichothiodystrophy that is characterized by brittle hair, short stature, decreased fertility and cognitive impairment without photosensitivity has material basis in mutations in the TTDN1 gene.
Identifier: DOID:0050528
Synonyms: MPLKIP-RELATED DISORDERS; nonphotosensitive trichothiodystrophy 1; Pollitt syndrome; trichorrhexis nodosa syndrome; trichothiodystrophy-neurocutaneous syndrome; trichothiodystrophy-neurotrichocutaneous syndrome of Pollitt
Parent terms: is a autosomal recessive disease; is a nonphotosensitive trichothiodystrophy
